Organism: Mus musculus
Source: Gene Ontology annotations
Aspect: molecular function
Evidence codes: IBA biological aspect of ancestor; IDA direct assay; IEA electronic annotation; ISO sequence orthology; ISS sequence or structural similarity

Genes annotated directly (16):
- Nop56 (NOP56 ribonucleoprotein): enables, IEA; IBA; ISO
- Snu13 (SNU13 homolog, small nuclear ribonucleoprotein (U4/U6.U5)): contributes to, IEA; ISO
- Nop14 (NOP14 nucleolar protein): enables, ISS
- Nudt1 (nudix hydrolase 1): enables, IDA PMID:21070968
- Nudt5 (nudix hydrolase 5): enables, IDA PMID:21070968
- Ddx21 (DExD box helicase 21): enables, ISS; IEA; ISO
- Nudt4 (nudix hydrolase 4): enables, IDA PMID:21070968
- Nudt16l1 (nudix hydrolase 16 like 1): enables, ISS; IBA; IEA; ISO
- Nop58 (NOP58 ribonucleoprotein): enables, IEA; IBA; ISO
- Utp6 (UTP6 small subunit processome component): enables, IEA
- Nudt16 (nudix hydrolase 16): enables, ISS; IBA; ISO
- Nop10 (NOP10 ribonucleoprotein): enables, IEA
- Nufip1 (nuclear FMR1 interacting protein 1): contributes to, IEA; ISO
- Nudt7 (nudix hydrolase 7): enables, IDA PMID:21070968
- Gar1 (GAR1 ribonucleoprotein): enables, ISO PMID:11074001
- Sde2 (SDE2 telomere maintenance homolog (S. pombe)): enables, ISS; IBA; IEA; ISO

Genes annotated directly: enables, IBA (7):
Wdr3 Heatr1 Imp3 Imp4 Bysl Sf3a3 Nudt16l2

Further genes annotated to more specific terms (11):
- Isg20 (interferon-stimulated protein)
- Pdcd11 (programmed cell death 11)
- Utp25 (UTP25 small subunit processome component)
- Nolc1 (nucleolar and coiled-body phosphoprotein 1)
- Tbl3 (transducin (beta)-like 3)
- Xrcc5 (X-ray repair complementing 5)
- Rrp9 (ribosomal RNA processing 9, U3 small nucleolar RNA binding protein)
- Prkdc (protein kinase, DNA activated, catalytic polypeptide)
- Dkc1 (dyskeratosis congenita 1, dyskerin)
- Nhp2 (NHP2 ribonucleoprotein)
- Dhx37 (DEAH-box helicase 37)

GO term: snoRNA binding
Binding to a small nucleolar RNA.
Identifier: GO:0030515
Parent terms: is a RNA binding
Child terms with annotated genes: U3 snoRNA binding (11); box C/D sno(s)RNA binding (2); box H/ACA snoRNA binding (5)
